Organism: Homo sapiens
Source: Enrichr library Elsevier Pathway Collection
Set type: genes taking part in a curated pathway
Resource: http://www.transgene.ru/disease-pathways/

Genes (21):
ATF2, FOS, IRAK1, IRAK4, JUN, MAP2K1, MAP2K2, MAP2K3, MAP2K6, MAP3K1, MAP3K7, MAPK1, MAPK11, MAPK14, MAPK3, MUC5AC, MYD88, TIRAP, TLR2, TLR4, TRAF6

Set: MUC5AC Expression by NTHi and S. Pneumoniae
